Disease: spermatogenic failure 15
Species: Mus musculus
Database: Alliance of Genome Resources disease annotations
Description: A spermatogenic failure that is characterized by autosomal recessive inheritance of azoospermia that has material basis in mutation in the SYCE1 gene on chromosome 10q26.
Identifier: DOID:0070172
Synonyms: SPGF15
Parent terms: is a autosomal recessive disease; is a spermatogenic failure; is a azoospermia
Evidence codes: IEA electronic annotation

Associated genes (1):
- Syce1 (synaptonemal complex central element protein 1): implicated via orthology, IEA based on SYCE1 (Hsa)
